Disease: cutaneous lupus erythematosus
Species: Rattus norvegicus
Database: Rat Genome Database disease ontology annotations
Description: A lupus erythematosus that causes skin lesions on parts of the body that are exposed to sunlight.
Identifier: DOID:0050169
Synonyms: subacute cutaneous lupus erythematosus
Parent terms: is a skin disease; is a connective tissue disease; is a lupus erythematosus
Child terms with annotated genes: Chilblain lupus (3); Discoid Lupus Erythematosus (8)
Evidence codes: ISO sequence orthology; ISS sequence or structural similarity

Genes annotated directly (6):
- Ccr3 (C-C motif chemokine receptor 3): ISO PMID:21844117
- Cd40 (CD40 molecule): ISO PMID:18050371
- Cd40lg (CD40 ligand): ISO PMID:18050371
- Csf1 (colony stimulating factor 1): ISO PMID:18981160
- Il17a (interleukin 17A): ISO PMID:20493423
- Trex1 (three prime repair exonuclease 1): ISS from MouseDO

Further genes annotated to more specific terms (7):
Anxa1, Cybb, Nat2, Ogg1, RT1-Ba, Samhd1, Sting1
